regulation of amyloid precursor protein biosynthetic process
Canis lupus familiaris, Gene Ontology annotations

Any process that modulates the frequency, rate or extent of the chemical reactions and pathways resulting in the formation of amyloid precursor protein (APP), the precursor of amyloid-beta.

Identifier: GO:0042984
Synonyms: regulation of amyloid precursor protein anabolism; regulation of amyloid precursor protein biosynthesis; regulation of amyloid precursor protein formation; regulation of amyloid precursor protein synthesis; regulation of APP biosynthesis; regulation of APP biosynthetic process
Parent terms: is a regulation of glycoprotein biosynthetic process
Regulates: regulates amyloid precursor protein biosynthetic process
Child terms with annotated genes: negative regulation of amyloid precursor protein biosynthetic process (4); positive regulation of amyloid precursor protein biosynthetic process (1)
Aspect: biological process
Evidence codes: IBA biological aspect of ancestor; IEA electronic annotation

Genes annotated directly (3):
- NECAB1 (N-terminal EF-hand calcium binding protein 1): involved in, IBA; IEA
- NECAB2 (N-terminal EF-hand calcium binding protein 2): involved in, IBA; IEA
- NECAB3 (N-terminal EF-hand calcium binding protein 3): involved in, IEA

Further genes annotated to more specific terms (5):
BACE2 RECK ADAM10 ITM2B ITM2C
